Organism: Bos taurus
Source: Gene Ontology annotations
Aspect: molecular function
Evidence codes: IBA biological aspect of ancestor; IEA electronic annotation; ISS sequence or structural similarity

Genes annotated directly (4):
- SLC17A7 (solute carrier family 17 member 7): enables, IBA
- SLC22A1 (solute carrier family 22 member 1): enables, ISS; IEA
- SLC29A3 (solute carrier family 29 member 3): enables, IEA; ISS
- SLC17A6 (solute carrier family 17 member 6): enables, IBA

Genes annotated directly: enables, IEA (9):
SLC6A4, SLC29A4, SLC22A3, SLC29A1, SLC28A2, SLC29A2, SLC6A3, CPLX3, SLC22A2

Further genes annotated to more specific terms (3):
SLC18A3, SLC6A2, SLC22A4

GO term: neurotransmitter transmembrane transporter activity
Enables the directed movement of a neurotransmitter into, out of or within a cell, or between cells. Neurotransmitters are any chemical substance that is capable of transmitting (or inhibiting the transmission of) a nerve impulse from a neuron to another cell.
Identifier: GO:0005326
Parent terms: is a transmembrane transporter activity
Child terms with annotated genes: acetylcholine transmembrane transporter activity (4); neurotransmitter:sodium symporter activity (1)
